Burn Infection
Homo sapiens, Harmonizome dataset DisGeNET Gene-Disease Associations

Link: https://www.disgenet.org/browser/0/1/0/C0548923
Set type: disease
Association: gene-disease associations curated from genetic association studies
Measurement: genetic association by data aggregation from genome-wide association and other genetic association studies

Genes (7):
FGF2, FGF3, INTS2, POLG, SLC9A6, TWNK, VEGFA
